Organism: Xenopus tropicalis
Source: Gene Ontology annotations
Aspect: molecular function
Evidence codes: IBA biological aspect of ancestor

Genes annotated directly (1):
- slc28a3 (solute carrier family 28 (concentrative nucleoside transporter), member 3): enables, IBA

GO term: purine-specific nucleoside:sodium symporter activity
Enables the transfer of a solute or solutes from one side of a membrane to the other according to the reaction: purine(out) + Na+(out) = nucleoside(in) + Na+(in).
Identifier: GO:0015390
Parent terms: is a solute:sodium symporter activity
